# GO0005245 voltage gated calcium channel activity

Organism: Rattus norvegicus
Source: miEAA, miRWalk GO mature

microRNAs (2):
- rno-miR-34a-5p
- rno-miR-328a-3p
